Set: PDP1
Species: Homo sapiens
Database: Harmonizome dataset DEPOD Substrates of Phosphatases
Description: pyruvate dehyrogenase phosphatase catalytic subunit 1. Pyruvate dehydrogenase (E1) is one of the three components (E1, E2, and E3) of the large pyruvate dehydrogenase complex. Pyruvate dehydrogenase kinases catalyze phosphorylation of serine residues of E1 to inactivate the E1 component and inhibit the complex. Pyruvate dehydrogenase phosphatases catalyze the dephosphorylation and activation of the E1 component to reverse the effects of pyruvate dehydrogenase kinases. Pyruvate dehydrogenase phosphatase is a heterodimer consisting of catalytic and regulatory subunits. Two catalytic subunits have been reported; one is predominantly expressed in skeletal muscle and another one is is much more abundant in the liver. The catalytic subunit, encoded by this gene, is the former, and belongs to the protein phosphatase 2C (PP2C) superfamily. Along with the pyruvate dehydrogenase complex and pyruvate dehydrogenase kinases, this enzyme is located in the mitochondrial matrix. Mutation in this gene causes pyruvate dehydrogenase phosphatase deficiency. Multiple alternatively spliced transcript variants encoding different isoforms have been identified.[provided by RefSeq, Jun 2009] (NCBI Entrez Gene Database, 54704)
Link: http://www.koehn.embl.de/depod/showp.php?gene=PDP1
Set type: phosphatase
Association: substrate-phosphatase associations from curation of literature and protein informatics databases
Measurement: association by data aggregation

Genes (3):
- PDHA1 (pyruvate dehydrogenase E1 subunit alpha 1)
- PDHA2 (pyruvate dehydrogenase E1 subunit alpha 2)
- SMAD1 (SMAD family member 1)
